Golgi cisterna membrane (GO:0032580)
Mus musculus, miEAA, GO Annotations indirect mature

microRNAs (14):
- mmu-miR-136-5p
- mmu-miR-149-5p
- mmu-miR-15a-5p
- mmu-miR-190a-5p
- mmu-miR-199a-5p
- mmu-miR-19b-3p
- mmu-miR-214-3p
- mmu-miR-26a-5p
- mmu-miR-3076-3p
- mmu-miR-331-3p
- mmu-miR-3475-3p
- mmu-miR-34b-5p
- mmu-miR-3971
- mmu-miR-761
